Organism: Homo sapiens
Source: Enrichr library DepMap WG CRISPR Screens Broad CellLines 2019
Set type: genes whose CRISPR knockout reduces the fitness of a cancer cell line
Resource: https://depmap.org/

Genes (391):
ABHD17A, ABT1, ACACA, ACAD9, ACLY, ACTR3, ADAR, ALG5, ALG6, ALG8, ANKRD11, APC, ARF1, ARHGAP9, ARHGEF7, ARID1A, ARMC12, ARMC5, ARPC2, ASNS, ATF7IP, ATP1B3, ATP5F1A, ATP5MG, ATP5PB,
ATP5PF, ATP5PO, ATP6V0D1, ATXN10, ATXN7L3, BCCIP, BCDIN3D, BECN1, BET1, BIRC6, BLTP2, BRIP1, C16orf86, C19orf25, C3orf38, C4A, C6orf15, C8orf33, CAMLG, CAND1, CARS2, CCDC144A, CCNF, CCP110, CDH1,
CDIN1, CDK4, CENPP, CEP152, CEP295, CEP55, CEP97, CHML, CHP1, CHTF18, CHTOP, CIP2A, CIT, CLPS, COA5, COA6, COG5, COG6, COG7, COP1, COQ5, COQ7, COX10, COX11, COX18,
COX4I1, COX6A1, COX6B1, COXFA4, CPAMD8, CRB3, CRYBB3, CS, CSDE1, CTBP2, CWC25, CYB5R4, CYP4F11, DAXX, DCAF15, DDN, DDRGK1, DDX28, DDX39B, DERL2, DHX38, DIDO1, DLD, DLG5, DMAC1,
DNAJA1, DNAJB6, DNAJC19, DNAJC21, DNM1, DNMT1, DOLPP1, DPM3, DPPA2, DPPA5, DSCC1, DUSP10, EIF2AK4, EIF3J, EIPR1, ELOF1, ELP4, EMC2, EMC6, EP300, ERCC4, ESCO2, EXOC2, FAAP100, FANCA,
FANCC, FANCD2, FANCF, FANCG, FANCI, FANCL, FANCM, FECH, FEM1A, FLII, FOXL2, FOXM1, GABPB1, GADD45GIP1, GATB, GATC, GDI2, GEMIN2, GET4, GIGYF2, GLRX3, GNL1, GOLGA2, GOLGA6B, GOLGA8N,
GON4L, GOT2, GPATCH8, GPHRA, GRHL2, GTF2F1, GTF2H2, GTF3C3, GTPBP10, H2AC18, H2AC7, H2BC10, H2BC15, H2BC18, HNRNPA2B1, HNRNPUL2, IDH3A, IER3IP1, IGF1R, INPP5K, INS, INTS12, IRS2, ITGAV, ITGB1,
JTB, KCTD10, KLF5, KLF7, KMT2D, KRT18, KRT79, LCE1E, LEMD2, LIAS, LIMS1, LIN7C, MAEA, MBNL1, MCM10, MCRS1, MDC1, MEAF6, MED27, MED31, MEMO1, MGAT1, MON2, MPRIP, MRM2,
MRPL1, MRPL22, MRPL23, MRPL24, MRPL30, MRPL37, MRPL44, MRPL46, MRPL47, MRPL48, MRPL51, MRPS18C, MRPS2, MRPS28, MRPS30, MTA2, MTERF4, MTMR3, MTRF1L, MTRNR2L1, MYCN, MZF1, NARS2, NBN, NDUFA10,
NDUFA13, NDUFA5, NDUFA9, NDUFAF1, NDUFAF4, NDUFAF7, NDUFB2, NDUFB3, NDUFB5, NDUFB7, NDUFB9, NDUFC1, NDUFC2, NDUFS1, NDUFS3, NDUFS7, NDUFS8, NDUFV1, NDUFV2, NGDN, NOA1, NPIPB5, NRDC, NSD1, NSMCE4A,
NSRP1, NUFIP1, OGDH, OR2A1, OSBP, OSBPL9, OST4, OXA1L, PAGR1, PALB2, PARD3, PARD6B, PARVA, PAXIP1, PCNT, PCNX3, PDCD6IP, PDE12, PDS5A, PDSS1, PFDN4, PIAS4, PIGH, PIGX, PLEKHG4B,
PNISR, POLE3, PPME1, PRAMEF5, PRKCI, PRP4K, PRPF39, PSAT1, PTAR1, PTCD1, PTMA, PXN, QRICH1, RAB11A, RAB7A, RAD51B, RANBP3, RBM15, RBM18, RBM27, RBM33, RBM4, RBX1, RER1, RFC1,
RFFL, RFWD3, RHEB, RIF1, RMND1, RPL22L1, RPUSD3, RPUSD4, SAP130, SCO2, SDF2L1, SEPHS1, SGPP1, SHLD1, SLBP, SLC25A28, SLC38A2, SLC39A10, SLK, SLMAP, SMARCA4, SNAP29, SNRPA, SNRPB2, SNX17,
SOX10, SOX2, SPDYE1, SPEF1, SPTSSA, STAMBP, STX4, STXBP3, SYVN1, TBP, TDP2, TEAD3, TEFM, TFAP2C, TFG, TIMMDC1, TIPRL, TM9SF2, TMED10, TMEM127, TMEM167A, TMEM242, TMEM41B, TOMM70, TP53BP1,
TRAF2, TRAPPC2L, TRIM28, TRIM54, TRMT10C, TRNAU1AP, TRNP1, TRUB2, TSC2, TSC22D2, TUBD1, UBE2T, UBIAD1, UCHL5, UQCC1, UQCC2, UQCR10, UROS, USE1, USP17L5, UTP6, UVRAG, VPS39, VPS52, VPS54,
WARS2, WASHC3, WBP1L, WBP4, XPR1, YAP1, YIPF5, YME1L1, YPEL1, YWHAZ, ZBTB7B, ZC3HC1, ZFAT, ZNF133, ZNF629, ZNF74

Gene list: ABC-1
